hsa-miR-573
Homo sapiens, DIANA-TarBase v9

Targets supported by Luciferase Reporter Assay (1):
TSPAN1

Targets supported by PAR-CLIP (182):
ABHD13 ACTR2 ADAM17 AKAP11 ALG2 AP1S1 APC APEX1 APLP2 ATF4 ATF7IP ATL2 BACH2 BAZ2A BCAT1 BLOC1S6 BNC2 BUD31 CASP8AP2 CASZ1 CBFB CD164 CD47 CDC23 CDC50A
CKS2 CLDND1 CLTC COL6A2 COPS4 CRKL CSNK1G2 CTSC DBN1 DCPS DDAH1 DDX39B DESI2 DHX15 DICER1 DYNLL1 ENO1 EP300 EP400 ESD FIBP FLNB GIGYF1 GNAQ GPI
GRAMD1A GRB2 H1-4 H3C10 H3C7 HAPSTR1 HAX1 IER3IP1 IRF2BP2 ITPRIP KANSL1 KDM3A KIF1A KIF23 KPNA4 LATS1 LMO4 LPGAT1 LUC7L3 MAGOH MAP1B MAP3K1 MAP3K4 MARCHF6 MCU
MT-ND5 MTMR2 MYCBP2 MYLIP NACC1 NECAP2 NHLH2 NKIRAS2 NR2C2 NUFIP2 NUP58 OGT PAFAH1B1 PAFAH1B2 PAN2 PANK1 PAQR8 PDE4B PDXDC1 PDZD8 PICALM PLPP3 PMAIP1 PPAT PRDX1
PRPF8 PSIP1 PSMD3 PTOV1 QPRT RAD54L2 RAE1 RBM39 RBMX RBPJ RCHY1 RFK RHOA RHOBTB2 RNF11 RNF138 RNF181 RPA1 RPF1 RPL6 RPS15 RPS24 RRAGA RYK SACS
SAMTOR SAP18 SEC61A2 SEMA7A SERTAD2 SF1 SF3B4 SIRT5 SLC13A3 SLC25A36 SLC30A5 SLC38A2 SLC39A7 SMAD5 SMARCA5 SMG1 SPTBN1 STAG2 STK4 SUPT16H TAB3 TAOK1 TCF7L2 TEAD2 TFDP1
TJP1 TMPO TMX1 TNRC6B TOB2 TPCN1 TPM4 TSNAX TTC9C TUBA1A TUFM TXNL4A U2AF2 UBC UBE2K UBP1 USP22 USP31 USP34 WASF1 WDR82 YTHDF2 ZBTB37 ZBTB41 ZCCHC8
ZDHHC20 ZFAND3 ZFP30 ZNF207 ZNF217 ZNF275 ZRANB1
